Gene set: PMC10859375__F5
Species: Homo sapiens
Database: Harmonizome dataset PFOCR Pathway Figure Associations 2024
Description: Lipid laden macrophage accumulation in the p (Pathway Figure Optical Character Recognition, )
Study: PMC10859375
Link: https://pfocr.wikipathways.org/figures/PMC10859375__F5.html
Set type: pathway
Association: protein-pathway associations extracted from figures in published literature
Measurement: association by literature curation

Genes (9):
ACSL1 CD36 DGAT2 FABP4 LPL NPC2 PLIN1 PLIN4 SCD
